Set: PMC9742974-mmc2.xlsx-Differentially Expr proteins-BEN GTF2IRD1
Species: Homo sapiens
Database: Enrichr library Rummagene transcription factors
Study: PMC9742974
Set type: gene sets mined from supplementary tables of open-access papers
Resource: https://rummagene.com/

Genes (13):
- PLEC (plectin)
- VIM (vimentin)
- IRF2BP2 (interferon regulatory factor 2 binding protein 2)
- DPYSL2 (dihydropyrimidinase like 2)
- ANXA2P2 (annexin A2 pseudogene 2)
- LMNA (lamin A/C)
- HMOX1 (heme oxygenase 1)
- AHNAK (AHNAK nucleoprotein)
- PA2G4 (proliferation-associated 2G4)
- ANXA2 (annexin A2)
- NQO1 (NAD(P)H quinone dehydrogenase 1)
- ATP6V1D (ATPase H+ transporting V1 subunit D)
- TXNRD1 (thioredoxin reductase 1)
